Temporal Lobe
Homo sapiens, Harmonizome dataset dbGAP Gene-Trait Associations

One of the two parietal lobes of the brain located behind the frontal lobe at the top of the brain. Parietal Lobe, Right - Damage to this area can cause visuo-spatial deficits (for example, the patient may have difficulty finding their way around new, or even familiar, places). Parietal Lobe, Left - Damage to this area may disrupt a patient's ability to understand spoken and/or written language. The parietal lobes contain the primary sensory cortex which controls sensation (touch, pressure). Behind the primary sensory cortex is a large association area that controls fine sensation (judgment of texture, weight, size, shape). (BRENDA Tissue and Enzyme Source Ontology, BTO_0001355)

Set type: trait
Association: gene-trait associations curated from genetic association studies
Measurement: genetic association by data aggregation from genome-wide association and other genetic association studies

Genes (5):
- SV2C (synaptic vesicle glycoprotein 2C)
- ANKRD2 (ankyrin repeat domain 2)
- DDR2 (discoidin domain receptor tyrosine kinase 2)
- NPC1 (NPC intracellular cholesterol transporter 1)
- TENM1 (teneurin transmembrane protein 1)
